# histone deacetylase activity, NAD-dependent

Organism: Saccharomyces cerevisiae S288C
Source: Gene Ontology annotations
Aspect: molecular function
Evidence codes: IBA biological aspect of ancestor; IDA direct assay; IEA electronic annotation; IMP mutant phenotype; RCA reviewed computational analysis

Catalysis of the reaction: N(6)-acetyl-L-lysyl-[histone] + NAD+ + H2O = L-lysyl-[protein] + 2''-O-acetyl-ADP-D-ribose + nicotinamide. This reaction transfers an acetyl group from a histone to NAD, producing nicotinamide.

Genes annotated directly (5):
- HST4 (NAD-dependent histone deacetylase HST4): enables, IDA (has input HHT1) PMID:21401809; IBA; IEA
- HST3 (NAD-dependent histone deacetylase HST3): enables, IDA (has input HHT1) PMID:17977840; IMP (has input HHT1) PMID:17977840; IBA; IEA
- HST1 (histone deacetylase HST1): enables, IDA (has input HHF1) PMID:11313477; IDA (has input HHF1) PMID:11711434; IEA
- SIR2 (NAD-dependent histone deacetylase SIR2): enables, IDA PMID:10811920; IEA; RCA (part of NAD+ biosynthetic process via the salvage pathway; occurs in cytosol; has input water; has input chemical entity; has input NAD(1-)); RCA (part of NAD+ biosynthetic process; occurs in cytosol; has input water; has input chemical entity; has input NAD(1-))
- HST2 (histone deacetylase HST2): enables, IDA PMID:10811920; IMP PMID:10841563; IEA; IBA

Complexes and other annotated entities (1):
- SET3C histone deacetylase complex: enables, IDA PMID:11711434

Identifier: GO:0017136
Synonyms: NAD-dependent histone deacetylase activity; NAD-dependent histone lysine deacetylase activity
Parent terms: is a histone deacetylase activity; is a NAD-dependent protein lysine deacetylase activity
Child terms with annotated genes: histone H3K14 deacetylase activity, NAD-dependent (2); histone H3K9 deacetylase activity, NAD-dependent (2); histone H4K16 deacetylase activity, NAD-dependent (3)
